MP_BRITTLE_HAIR
Mus musculus, MSigDB 2026.2.Mm, Mammalian Phenotype Ontology

hair is susceptible to breakage

Exact source: MP:0003848

Members (10):
- Cchcr1 (coiled-coil alpha-helical rod protein 1)
- Dsg4 (desmoglein 4)
- Ercc2 (excision repair cross-complementing rodent repair deficiency, complementation group 2)
- Foxn1 (forkhead box N1)
- Hoxc13 (homeobox C13)
- Krt17 (keratin 17)
- Mpzl3 (myelin protein zero-like 3)
- Pkp3 (plakophilin 3)
- Tgm3 (transglutaminase 3, E polypeptide)
- Tmem79 (transmembrane protein 79)
